Set: Female restricted epilepsy with intellectual disability ORPHA:101039
Species: Homo sapiens
Database: Enrichr library Orphanet Augmented 2021
Set type: genes associated with a disease
Resource: http://www.orphadata.org/

Genes (101):
DAB2IP, NDRG4, ADGRL3, CHST1, PURG, NACAD, GFRA1, CSRNP3, LIFR, NPAS3, ERBB4, ZDHHC22, GUCY1A2, EPHA7, AGAP1, TMEM35A, WASF3, PCDH19, TRIM2, LRP4, LINGO1, ID4, SEMA6D, PCDHB4, IGFBP5,
SEMA5B, KIF1B, PCDH17, TMEM47, PCDHB15, GRIK3, PPFIA2, PBX1, ANK2, EPB41L1, MAP2, EFNB2, CTNND2, EFNB3, PLPPR4, MAGEL2, PCDHB3, FBXL7, LRFN5, GAP43, MPDZ, SHISA6, MAPK10, KALRN, BOC,
RUNX1T1, STMN2, ASXL3, NTRK2, ASTN1, ADGRL2, ERC2, SLIT2, MAPK4, RGS7BP, EFS, CNTFR, MAGI1, PCDH8, PTPRD, SYNDIG1, SLC35F1, TSPAN11, MARK1, TCEAL7, MAP6, SHROOM2, KIF1A, ENAH, ITSN1,
MEGF10, LRCH2, ADCYAP1R1, PCDHB10, CACNA2D1, STOX2, ZNF423, FAM13C, PTPRG, NOVA1, PDZRN3, PRICKLE2, MAP1B, TRIL, TMEM178A, GPRC5B, LRP1B, PCDH7, RIMS4, NUAK1, CPE, PTN, DCLK1, ADCY5, CDR1,
TMEM200C
